# CARF (calcium responsive transcription factor)

Organism: Homo sapiens
Source: ChEA3 tissue library, other lower GI
Content: genes co-expressed with the factor in samples of this tissue

Co-expressed genes (300):
EFCAB7, TAS2R20, RBAK, MTX3, BCLAF1, CEP85L, ZDHHC17, POLI, MYSM1, ZNF680, SFPQ, RFX3, CHIC1, RP3-382I10.7, FAM76B, AC007000.10, THOC1, SLC25A36, TIA1, CLK4, ZNF107, SMARCAD1, TRAPPC6B, TRIM23, PTAR1,
SLC25A40, AC026348.1, INTS2, N4BP2L2, TIGD7, OXR1, ALG10B, TRIM33, ZNF354C, DCAF17, ZFYVE16, PAN3, TASOR, TTC14, CASD1, FEZ2, AACSP1, IFT80, ZBED8, ZNF117, STAM2, SRSF10, PCMTD1, GNPDA2, ZNF326,
ELMOD2, EPM2AIP1, ZNF441, CBR4, SMC6, ZNF721, ETAA1, RBM26, ZNF37BP, ZNF780B, ZNF510, ZNF24, TAS2R14, MBTD1, DPY19L2P1, DDX17, GPR180, SOCS4, FBXO11, KLHL28, DHX36, MIER1, ZNF443, CERT1, CPSF6,
CTD-2623N2.3, ZBTB41, XPO1, ZMYM1, GXYLT1, INSL4, TUBE1, MRE11, CHORDC1, ZBTB33, ZNF572, ZBTB26, UBA6, GEN1, GTF2A1, RPE, ZMYM5, HECTD2, RCOR3, UBA5, SNX14, PDE6C, ZNF33A, SCAF11, AGL,
ZNF84, ZNF654, FPGT, ORC2, ZNF709, PEX3, DDHD2, CRYZP1, ALG6, DCUN1D4, ZNF770, RP11-526D8.11, ZKSCAN1, CCNJ, FMR1, DZIP3, SEPTIN14, ZNF17, MANEA, WDR5B, YIPF6, FGFR1OP2, TMEM123, GPBP1, CCDC82,
SENP6, CGGBP1, AEBP2, MARCHF7, G2E3, CCNC, TMEM106B, FAM13B, TRAPPC13, TLK1, SNAPC3, NAA16, AC008914.1, PTPN4, FNBP1L, CHML, TRNT1, RUFY2, SUV39H2, YTHDC2, ASB4, DDX6, SYNCRIP, B3GALNT1, ZNF248,
RNF138, BMI1, DGKH, TMTC3, PRPF40A, GTF2H2C_2, POT1, TVP23B, FAR1, DNAJB14, DMTF1, ZNF624, PTBP2, MSL2, PCNX4, LARP4, MFN1, DCAF16, ZRANB2, RP11-64D22.1, ZMYM2, BNIP3P17, ZNF92, HAUS6, CDH12P2,
LZTFL1, NUFIP2, WDR35, TMEM168, MAP3K2, LTN1, PPIP5K2, APPL1, NFYB, ZNF25, ERGIC2, NKTR, CARNMT1, CALM2P2, FBXO3, LRRC40, CATSPERE, RP11-210N13.1, RP11-192M23.1, TRMT13, CAPN7, ZBTB6, BNIP3P26, PHC3, PHF6,
CACUL1, ZNF253, AKAP11, RP13-210D15.8, STXBP3, RANBP6, TRUB1, CLHC1, SPIN3, ZNF197, SLC68A2P, NHLRC2, GABPA, BBS10, RP11-474D14.2, BIRC2, RCHY1, CCDC14, NEDD1, ATRX, ZBTB11, ZFP28, ADAM22, ZNF597, LEMD3,
SYCP2, E2F5, SMAD4, ZNF736, ZBTB44, ZNF655, KLHL7, RP3-468K18.6, RB1, SF3B1, TENT2, PAPOLA, NXT2, IMPACT, MYEF2, EED, FAM199X, CTC-493P15.2, CEPT1, ERI2, ZFP1, SIRT1, DCUN1D1, TRMT1L, MINDY3,
SPRY3, ODR4, NHLRC3, ZNF180, CNOT7, FSD1L, FOXD4L5, EMC2, KRR1P1, SLC35A5, CBFB, KTN1, PCMTD2, IPO11, GUF1, RASA2, CMTR2, ZNF493, PMP2, DIMT1, ZNF146, APPBP2, LYSMD3, RBM41, MTBP,
EIF4E, TAF5, SNRNP48, GLYAT, ZNF300, APLF, TMED8, ZNF181, PPM1L, FUBP1, PCDHB12, UBXN7, CPNE3, PURB, BROX, AP1S2, INTS6L, YOD1, GOLGA8J, NSD3, ZNF726, USP33, KLHDC1, FKTN, RP11-724O16.1
